GO term: C5-methylcytidine-containing RNA reader activity
Species: Aspergillus nidulans FGSC A4
Database: Gene Ontology annotations
Description: A protein adaptor that recognizes and binds an RNA molecule modified by C5-methylcytidine.
Identifier: GO:0062153
Parent terms: is a protein-RNA adaptor activity
Aspect: molecular function
Evidence codes: IBA biological aspect of ancestor

Genes annotated directly (1):
- ANIA_03034 (protein suAprgA1): enables, IBA
